Relations of Homo sapiens GLG1 in MSigDB transcription factor motif sets, through Pathway Commons

GLG1 has its expression controlled by ESR1; GATA1; GATA3; MEF2A; PITX2; TFCP2; YY1.